L-arginine transmembrane transporter activity
Nakaseomyces glabratus CBS 138, Gene Ontology annotations

Enables the transfer of L-arginine from one side of a membrane to the other.

Identifier: GO:0061459
Synonyms: arginine transmembrane transporter activity; L-arginine transporter activity
Parent terms: is a basic amino acid transmembrane transporter activity; is a L-amino acid transmembrane transporter activity
Aspect: molecular function
Evidence codes: IEA electronic annotation; IMP mutant phenotype

Genes annotated directly (3):
- CAGL0E06468g: enables, IEA
- CAGL0G03619g: enables, IEA
- CAN1: enables, IMP PMID:37005249
